microRNA set: positive regulation of glial cell-derived neurotrophic factor secretion
Species: Homo sapiens
Database: miEAA, miRPathDB GO Biological process mature

microRNAs (1):
- hsa-miR-9-5p
